dipeptide transmembrane transporter activity
Saccharomyces cerevisiae S288C, Gene Ontology annotations

Enables the transfer of a dipeptide from one side of a membrane to the other. A dipeptide is a combination of two amino acids linked together by a peptide (-CO-NH-) bond.

Identifier: GO:0071916
Parent terms: is a oligopeptide transmembrane transporter activity
Aspect: molecular function
Evidence codes: IBA biological aspect of ancestor; IDA direct assay; IEA electronic annotation; IGI genetic interaction; IMP mutant phenotype

Genes annotated directly (3):
- DAL5 (allantoate permease): enables, IMP PMID:16429164; IGI with PTR2 PMID:17693598; IMP PMID:17693598; IBA
- PTR2 (Ptr2p): enables, IDA PMID:16096264; IBA; IEA
- SEO1 (putative permease SEO1): enables, IGI with ECM38, MET17, DUG3 (part of dipeptide transport; occurs in plasma membrane) PMID:40288644
